Gene list: hindbrain interneuron
Species: Danio rerio
Database: FishEnrichr library Phenotype GeneRIF Predicted zscore
Set type: genes predicted for the term from their co-expression with genes already linked to it

Genes (92):
- greb1 (growth regulating estrogen receptor binding 1)
- evx2 (even-skipped homeobox 2)
- psmd10 (proteasome 26S subunit, non-ATPase 10)
- cdon (cell adhesion associated, oncogene regulated)
- igf2bp1 (insulin like growth factor 2 mRNA binding protein 1)
- gli2a (GLI family zinc finger 2a)
- cdh2 (cadherin 2, type 1, N-cadherin (neuronal))
- dpy30 (dpy-30 histone methyltransferase complex regulatory subunit)
- nrarpa (NOTCH regulated ankyrin repeat protein a)
- sae1 (SUMO1 activating enzyme subunit 1)
- prdm12b (PR domain containing 12b)
- ewsr1a (EWS RNA binding protein 1a)
- cav3 (caveolin 3)
- tmsb4x (thymosin beta 4 X-linked)
- meox1 (mesenchyme homeobox 1)
- otpb (orthopedia homeobox b)
- nkx6-2 (NK6 homeobox 2)
- pitx3 (paired-like homeodomain 3)
- dld (deltaD)
- pkd2 (polycystic kidney disease 2)
- psenen (presenilin enhancer, gamma-secretase subunit)
- zbtb16a (zinc finger and BTB domain containing 16a)
- yap1 (Yes1 associated transcriptional regulator)
- ebf2 (EBF transcription factor 2)
- dla (deltaA)
- olig4 (oligodendrocyte transcription factor 4)
- gar1 (GAR1 ribonucleoprotein)
- sec31a (SEC31 homolog A, COPII coat complex component)
- arf5 (ADP-ribosylation factor 5)
- pou3f2b (POU class 3 homeobox 2b)
- hoxc9a (homeobox C9a)
- rpl22 (ribosomal protein L22)
- ube2ia (ubiquitin-conjugating enzyme E2Ia)
- her12 (hairy-related 12)
- ascl1a (achaete-scute family bHLH transcription factor 1a)
- notch3 (notch receptor 3)
- nr2f1a (nuclear receptor subfamily 2, group F, member 1a)
- pmm2 (phosphomannomutase 2)
- wls (Wnt ligand secretion mediator)
- pax6b (paired box 6b)
- ryk (receptor like tyrosine kinase)
- selenoh (selenoprotein H)
- dbx1b (developing brain homeobox 1b)
- nkx6-1 (NK6 homeobox 1)
- mdka (midkine a)
- cdkn1ca (cyclin dependent kinase inhibitor 1Ca)
- cemip2 (cell migration inducing hyaluronidase 2)
- smad1 (SMAD family member 1)
- cyp26c1 (cytochrome P450 family 26 subfamily C member 1)
- her2 (hairy-related 2)
- six1b (SIX homeobox 1b)
- smo (smoothened, frizzled class receptor)
- gbx2 (gastrulation brain homeobox 2)
- tnnt2c (troponin T2c, cardiac)
- col18a1a (collagen type XVIII alpha 1 chain a)
- meis3 (myeloid ecotropic viral integration site 3)
- rpl36 (ribosomal protein L36)
- dlx5a (distal-less homeobox 5a)
- ppp1r14aa (protein phosphatase 1, regulatory (inhibitor) subunit 14Aa)
- ascl1b (achaete-scute family bHLH transcription factor 1b)
- fzd2 (frizzled class receptor 2)
- boc (BOC cell adhesion associated, oncogene regulated)
- her8a (hairy-related 8a)
- neurog1 (neurogenin 1)
- hoxd4a (homeobox D4a)
- tfap2a (transcription factor AP-2 alpha)
- isl2a (ISL LIM homeobox 2a)
- nes (nestin)
- fzd7a (frizzled class receptor 7a)
- ccndx (cyclin Dx)
- rtn4a (reticulon 4a)
- dcaf7 (ddb1 and cul4 associated factor 7)
- hoxb4a (homeobox B4a)
- arf1 (ARF GTPase 1)
- gli2b (GLI family zinc finger 2b)
- otpa (orthopedia homeobox a)
- nr2e1 (nuclear receptor subfamily 2, group E, member 1)
- eif1axb (eukaryotic translation initiation factor 1A X-linked b)
- zeb2a (zinc finger E-box binding homeobox 2a)
- gata2a (GATA binding protein 2a)
- cldnk (claudin k)
- sox2 (SRY-box transcription factor 2)
- pcdh18b (protocadherin 18b)
- hdac1 (histone deacetylase 1)
- tars1 (threonyl-tRNA synthetase 1)
- ptmab (prothymosin alpha b)
- tbx2a (T-box transcription factor 2a)
- tcf7l1b (transcription factor 7 like 1b)
- hoxb8a (homeobox B8a)
- lfng (LFNG O-fucosylpeptide 3-beta-N-acetylglucosaminyltransferase)
- tnnt3a (troponin T type 3a (skeletal, fast))
- sox11a (SRY-box transcription factor 11a)
